Organism: Homo sapiens
Source: Harmonizome dataset GDSC Cell Line Gene Expression Profiles
Set type: cell line
Association: gene-cell line associations by differential expression of gene across cell lines
Measurement: gene expression by microarray

High expression (140):
- SFRP5 (secreted frizzled related protein 5)
- BBS1 (Bardet-Biedl syndrome 1)
- PDHA1 (pyruvate dehydrogenase E1 subunit alpha 1)
- GRM1 (glutamate metabotropic receptor 1)
- PITX2 (paired like homeodomain 2)
- IQSEC1 (IQ motif and Sec7 domain ArfGEF 1)
- CHI3L1 (chitinase 3 like 1)
- NDUFV1 (NADH:ubiquinone oxidoreductase core subunit V1)
- NDUFS8 (NADH:ubiquinone oxidoreductase core subunit S8)
- B3GNT1
- HNMT (histamine N-methyltransferase)
- RAB1B (RAB1B, member RAS oncogene family)
- HAPLN1 (hyaluronan and proteoglycan link protein 1)
- MAP3K15 (mitogen-activated protein kinase kinase kinase 15)
- EPYC (epiphycan)
- KLRD1 (killer cell lectin like receptor D1)
- AQP1 (aquaporin 1 (Colton blood group))
- PPP4R2 (protein phosphatase 4 regulatory subunit 2)
- TMEM176B (transmembrane protein 176B)
- MRPL11 (mitochondrial ribosomal protein L11)
- COL8A2 (collagen type VIII alpha 2 chain)
- PPP6R3 (protein phosphatase 6 regulatory subunit 3)
- ADCY7 (adenylate cyclase 7)
- ME1 (malic enzyme 1)
- PPP1R12B (protein phosphatase 1 regulatory subunit 12B)
- ADAM28 (ADAM metallopeptidase domain 28)
- SLC38A3 (solute carrier family 38 member 3)
- LSM3 (LSM3 homolog, U6 small nuclear RNA and mRNA degradation associated)
- SPARCL1 (SPARC like 1)
- MARCO (macrophage receptor with collagenous structure)
- RAF1 (Raf-1 proto-oncogene, serine/threonine kinase)
- CDO1 (cysteine dioxygenase type 1)
- GALNT11 (polypeptide N-acetylgalactosaminyltransferase 11)
- PODNL1 (podocan like 1)
- KDM2A (lysine demethylase 2A)
- HR (HR lysine demethylase and nuclear receptor corepressor)
- CDK2AP2 (cyclin dependent kinase 2 associated protein 2)
- PPP1CA (protein phosphatase 1 catalytic subunit alpha)
- PRLR (prolactin receptor)
- FMO2 (flavin containing dimethylaniline monoxygenase 2)
- IL32 (interleukin 32)
- PRELP (proline and arginine rich end leucine rich repeat protein)
- CTH (cystathionine gamma-lyase)
- KCNC3 (potassium voltage-gated channel subfamily C member 3)
- SEMA6D (semaphorin 6D)
- AUH (AU RNA binding methylglutaconyl-CoA hydratase)
- GGT5 (gamma-glutamyltransferase 5)
- PPP1R3C (protein phosphatase 1 regulatory subunit 3C)
- RARRES2 (retinoic acid receptor responder 2)
- KMT5B (lysine methyltransferase 5B)
- OGFRL1 (opioid growth factor receptor like 1)
- FSHR (follicle stimulating hormone receptor)
- SLC7A10 (solute carrier family 7 member 10)
- TMEM176A (transmembrane protein 176A)
- ENO1 (enolase 1)
- SPON2 (spondin 2)
- AHCYL1 (adenosylhomocysteinase like 1)
- RBM4 (RNA binding motif protein 4)
- BRMS1 (BRMS1 transcriptional repressor and anoikis regulator)
- ANOS1 (anosmin 1)
- COQ9 (coenzyme Q9)
- COX7B (cytochrome c oxidase subunit 7B)
- ACSM1 (acyl-CoA synthetase medium chain family member 1)
- CTNNA3 (catenin alpha 3)
- LEFTY2 (left-right determination factor 2)
- CHKA (choline kinase alpha)
- EMC3 (ER membrane protein complex subunit 3)
- PDE8B (phosphodiesterase 8B)
- PLCXD1 (phosphatidylinositol specific phospholipase C X domain containing 1)
- MRPL48 (mitochondrial ribosomal protein L48)
- FMO3 (flavin containing dimethylaniline monoxygenase 3)
- ENPP2 (ectonucleotide pyrophosphatase/phosphodiesterase 2)
- CAMK2A (calcium/calmodulin dependent protein kinase II alpha)
- SLC4A4 (solute carrier family 4 member 4)
- CAPN7 (calpain 7)
- GBE1 (1,4-alpha-glucan branching enzyme 1)
- SIKE1 (suppressor of IKBKE 1)
- PLSCR4 (phospholipid scramblase 4)
- GSTM4 (glutathione S-transferase mu 4)
- CCS (copper chaperone for superoxide dismutase)
- AR (androgen receptor)
- ALAS2 (5'-aminolevulinate synthase 2)
- PCK1 (phosphoenolpyruvate carboxykinase 1)
- RGN (regucalcin)
- PLA2G2A (phospholipase A2 group IIA)
- PC (pyruvate carboxylase)
- CEMIP2 (cell migration inducing hyaluronidase 2)
- VEGFC (vascular endothelial growth factor C)
- FPR1 (formyl peptide receptor 1)
- CACNA1F (calcium voltage-gated channel subunit alpha1 F)
- PPARGC1A (PPARG coactivator 1 alpha)
- IGF1 (insulin like growth factor 1)
- NDUFS1 (NADH:ubiquinone oxidoreductase core subunit S1)
- FOXP3 (forkhead box P3)
- CPN2 (carboxypeptidase N subunit 2)
- CRTAP (cartilage associated protein)
- ATP5MC3 (ATP synthase membrane subunit c locus 3)
- ZBTB7B (zinc finger and BTB domain containing 7B)
- LRRTM4 (leucine rich repeat transmembrane neuronal 4)
- IDH3G (isocitrate dehydrogenase (NAD(+)) 3 non-catalytic subunit gamma)
- POLD4 (DNA polymerase delta 4, accessory subunit)
- GLB1 (galactosidase beta 1)
- HLA-G (major histocompatibility complex, class I, G)
- DBI (diazepam binding inhibitor, acyl-CoA binding protein)
- FPR2 (formyl peptide receptor 2)
- CSF1 (colony stimulating factor 1)
- MASP2 (MBL associated serine protease 2)
- PDZRN4 (PDZ domain containing ring finger 4)
- SHBG (sex hormone binding globulin)
- PBK (PDZ binding kinase)
- DNASE1L3 (deoxyribonuclease 1L3)
- CTRB2 (chymotrypsinogen B2)
- HDDC2 (HD domain containing 2)
- MEGF9 (multiple EGF like domains 9)
- NINJ1 (ninjurin 1)
- PTPRB (protein tyrosine phosphatase receptor type B)
- CETP (cholesteryl ester transfer protein)
- CCL8 (C-C motif chemokine ligand 8)
- CD207 (CD207 molecule)
- CENPI (centromere protein I)
- DMXL1 (Dmx like 1)
- NHERF1 (NHERF family PDZ scaffold protein 1)
- TREH (trehalase)
- SSTR2 (somatostatin receptor 2)
- TDO2 (tryptophan 2,3-dioxygenase)
- CUL1 (cullin 1)
- GPR88 (G protein-coupled receptor 88)
- HAPLN2 (hyaluronan and proteoglycan link protein 2)
- FGF20 (fibroblast growth factor 20)
- ANTXR1 (ANTXR cell adhesion molecule 1)
- DECR1 (2,4-dienoyl-CoA reductase 1)
- SVEP1 (sushi, von Willebrand factor type A, EGF and pentraxin domain containing 1)
- KCNJ16 (potassium inwardly rectifying channel subfamily J member 16)
- LRP5 (LDL receptor related protein 5)
- ASAP3 (ArfGAP with SH3 domain, ankyrin repeat and PH domain 3)
- ECHDC3 (enoyl-CoA hydratase domain containing 3)
- MKRN2 (makorin ring finger protein 2)
- ADGRA2 (adhesion G protein-coupled receptor A2)
- CP (ceruloplasmin)
- KCTD12 (potassium channel tetramerization domain containing 12)

Low expression (138):
- MTHFD2 (methylenetetrahydrofolate dehydrogenase (NADP+ dependent) 2, methenyltetrahydrofolate cyclohydrolase)
- ZNF665 (zinc finger protein 665)
- CCT8 (chaperonin containing TCP1 subunit 8)
- IFNAR1 (interferon alpha and beta receptor subunit 1)
- HEMK2 (HemK methyltransferase 2, ETF1 glutamine and histone H4 lysine)
- HS1BP3 (HCLS1 binding protein 3)
- TRMT1 (tRNA methyltransferase 1)
- ZNF430 (zinc finger protein 430)
- MEN1 (menin 1)
- NAT10 (N-acetyltransferase 10)
- INTS5 (integrator complex subunit 5)
- KREMEN2 (kringle containing transmembrane protein 2)
- NFATC1 (nuclear factor of activated T cells 1)
- FIBP (FGF1 intracellular binding protein)
- PAQR6 (progestin and adipoQ receptor family member 6)
- ZNF593 (zinc finger protein 593)
- SURF1 (SURF1 cytochrome c oxidase assembly factor)
- SYMPK (symplekin scaffold protein)
- PPP6C (protein phosphatase 6 catalytic subunit)
- PRPF19 (pre-mRNA processing factor 19)
- TSG101 (tumor susceptibility 101)
- PEX16 (peroxisomal biogenesis factor 16)
- ZNF43 (zinc finger protein 43)
- ZNF574 (zinc finger protein 574)
- SNX15 (sorting nexin 15)
- AUP1 (AUP1 lipid droplet regulating VLDL assembly factor)
- SMARCC1 (SWI/SNF related BAF chromatin remodeling complex subunit C1)
- USP16 (ubiquitin specific peptidase 16)
- MAN2B1 (mannosidase alpha class 2B member 1)
- FAU (FAU ubiquitin like and ribosomal protein S30 fusion)
- USP39 (ubiquitin specific peptidase 39)
- NPFFR1 (neuropeptide FF receptor 1)
- SART1 (spliceosome associated factor 1, recruiter of U4/U6.U5 tri-snRNP)
- ECD (ecdysoneless cell cycle regulator)
- DDX6 (DEAD-box helicase 6)
- GAPDHS (glyceraldehyde-3-phosphate dehydrogenase, spermatogenic)
- SURF2 (surfeit 2)
- WDR74 (WD repeat domain 74)
- FKBP14 (FKBP prolyl isomerase 14)
- MED27 (mediator complex subunit 27)
- CRHR2 (corticotropin releasing hormone receptor 2)
- MYCBP2 (MYC binding protein 2)
- ZPR1 (ZPR1 zinc finger)
- GCH1 (GTP cyclohydrolase 1)
- KCTD15 (potassium channel tetramerization domain containing 15)
- XIAP (X-linked inhibitor of apoptosis)
- AP1G1 (adaptor related protein complex 1 subunit gamma 1)
- DOLPP1 (dolichyldiphosphatase 1)
- GMDS (GDP-mannose 4,6-dehydratase)
- TEP1 (telomerase associated protein 1)
- CARM1 (coactivator associated arginine methyltransferase 1)
- SLC29A3 (solute carrier family 29 member 3)
- ZNF623 (zinc finger protein 623)
- NPDC1 (neural proliferation, differentiation and control 1)
- WDR25 (WD repeat domain 25)
- ARID3B (AT-rich interaction domain 3B)
- HPCAL4 (hippocalcin like 4)
- CYP3A4 (cytochrome P450 family 3 subfamily A member 4)
- ATP6V1D (ATPase H+ transporting V1 subunit D)
- ARMC7 (armadillo repeat containing 7)
- ATP6V0A2 (ATPase H+ transporting V0 subunit a2)
- TMEM184C (transmembrane protein 184C)
- COQ8B (coenzyme Q8B)
- CCDC106 (coiled-coil domain containing 106)
- ZNF410 (zinc finger protein 410)
- PAF1 (PAF1 component of Paf1/RNA polymerase II complex)
- TNFRSF25 (TNF receptor superfamily member 25)
- MRPL52 (mitochondrial ribosomal protein L52)
- GALNT7 (polypeptide N-acetylgalactosaminyltransferase 7)
- CEP57 (centrosomal protein 57)
- SRPK1 (SRSF protein kinase 1)
- IL27RA (interleukin 27 receptor subunit alpha)
- GIT1 (GIT ArfGAP 1)
- HOOK2 (hook microtubule tethering protein 2)
- ADAP2 (ArfGAP with dual PH domains 2)
- USP27X (ubiquitin specific peptidase 27 X-linked)
- AKAP8 (A-kinase anchoring protein 8)
- GSTZ1 (glutathione S-transferase zeta 1)
- CCDC90B (coiled-coil domain containing 90B)
- PBX2 (PBX homeobox 2)
- RRP1B (ribosomal RNA processing 1B)
- DDX19A (DEAD-box helicase 19A)
- GPR137 (G protein-coupled receptor 137)
- STX5 (syntaxin 5)
- DENND4A (DENN domain containing 4A)
- WDR43 (WD repeat domain 43)
- SLC5A6 (solute carrier family 5 member 6)
- PRR7 (proline rich 7, synaptic)
- WDR48 (WD repeat domain 48)
- DHX34 (DExH-box helicase 34)
- PSME4 (proteasome activator subunit 4)
- DDX31 (DEAD-box helicase 31)
- SIM2 (SIM bHLH transcription factor 2)
- PTPN18 (protein tyrosine phosphatase non-receptor type 18)
- TRAF4 (TNF receptor associated factor 4)
- GSTM5 (glutathione S-transferase mu 5)
- OSGIN2 (oxidative stress induced growth inhibitor family member 2)
- SRPRA (SRP receptor subunit alpha)
- PRMT7 (protein arginine methyltransferase 7)
- TBL1Y (transducin beta like 1 Y-linked)
- NAA16 (N-alpha-acetyltransferase 16, NatA auxiliary subunit)
- POLR2G (RNA polymerase II subunit G)
- LPXN (leupaxin)
- DDB2 (damage specific DNA binding protein 2)
- YKT6 (YKT6 vesicular SNARE protein)
- RXYLT1 (ribitol xylosyltransferase 1)
- FAIM2 (Fas apoptotic inhibitory molecule 2)
- PPAT (phosphoribosyl pyrophosphate amidotransferase)
- HOMER1 (homer scaffold protein 1)
- CLEC11A (C-type lectin domain containing 11A)
- CAD (carbamoyl-phosphate synthetase 2, aspartate transcarbamylase, and dihydroorotase)
- LTN1 (listerin E3 ubiquitin protein ligase 1)
- STMN4 (stathmin 4)
- DDX21 (DExD-box helicase 21)
- HOXA5 (homeobox A5)
- ATP13A1 (ATPase 13A1)
- GART (phosphoribosylglycinamide formyltransferase, phosphoribosylglycinamide synthetase, phosphoribosylaminoimidazole synthetase)
- H2BC7 (H2B clustered histone 7)
- F12 (coagulation factor XII)
- B3GAT3 (beta-1,3-glucuronyltransferase 3)
- UFM1 (ubiquitin fold modifier 1)
- HOXC6 (homeobox C6)
- MAX (MYC associated transcriptional regulator X)
- ADAP1 (ArfGAP with dual PH domains 1)
- AOC2 (amine oxidase copper containing 2)
- IQCH (IQ motif containing H)
- EIF2S1 (eukaryotic translation initiation factor 2 subunit alpha)
- FLJ42627 (uncharacterized LOC645644)
- RPS5 (ribosomal protein S5)
- CAMSAP1 (calmodulin regulated spectrin associated protein 1)
- EP300 (EP300 lysine acetyltransferase)
- VASP (vasodilator stimulated phosphoprotein)
- PATZ1 (POZ/BTB and AT hook containing zinc finger 1)
- CYTH4 (cytohesin 4)
- ANK2 (ankyrin 2)
- LMTK1 (lemur tail kinase 1)
- KAT6B (lysine acetyltransferase 6B)
- KMT2A (lysine methyltransferase 2A)

Gene set: SNU-387
